Disease: basaloid squamous cell carcinoma
Species: Homo sapiens
Database: Alliance of Genome Resources disease annotations
Description: A squamous cell carcinoma that has a solid, closely packed growth of cells with hyperchromatic nuclei, scant cytoplasm, small cystic spaces, and foci of necrosis. It has overlying squamous dysplasia, rare foci of overt keratinization, and/or coexistent keratinizing squamous cell carcinoma.
Identifier: DOID:5522
Synonyms: Basaloid carcinoma
Parent terms: is a squamous cell carcinoma; is a basal cell carcinoma
Evidence codes: IAGP association of genotype and phenotype

Associated genes (1):
- PTCH1 (patched 1): implicated, IAGP PMID:25395299
